pantetheine hydrolase activity
Bos taurus, Gene Ontology annotations

Catalysis of the reaction: (R)-pantetheine + H2O = (R)-pantothenate + cysteamine.

Identifier: GO:0017159
Parent terms: is a hydrolase activity, acting on carbon-nitrogen (but not peptide) bonds, in linear amides
Aspect: molecular function
Evidence codes: IBA biological aspect of ancestor; IEA electronic annotation; ISS sequence or structural similarity

Genes annotated directly (2):
- VNN2 (vanin 2): enables, IBA; IEA
- VNN1 (vanin 1): enables, IEA; IBA; ISS
